Organism: Homo sapiens
Source: Harmonizome dataset GAD Gene-Disease Associations
Set type: disease
Association: gene-disease associations curated from genetic association studies
Measurement: genetic association by data aggregation from genome-wide association and other genetic association studies

Genes (12):
GNAQ GNB3 IGF1 IGFBP3 IL1B PDE10A PDE4D PDE8B POU1F1 TG THRB TSHR

Gene list: thyroid diseases
